Organism: Homo sapiens
Source: miEAA, NPInter mature

microRNAs (2):
hsa-miR-27b-3p hsa-miR-342-3p

microRNA set: NONHSAG028043
